Zfpm2 (zinc finger protein, multitype 2)
Mus musculus, TransmiR v3, ChIP-seq

Level 1: binding at a predicted promoter (7):
mmu-mir-302c, mmu-mir-675, mmu-mir-6236, mmu-mir-367, mmu-mir-302b, mmu-mir-302a, mmu-mir-302d
